Muscle-specific kinase receptor (MUSK)
Therapeutic Target Database, literature-reported target

Gene: MUSK
Synonyms: Muscle-specific tyrosine-protein kinase receptor; Muscle, skeletal receptor tyrosine-protein kinase; MuSK
EC number: EC 2.7.10.1
Function: Receptor tyrosine kinase which plays a central role in the formation and the maintenance of the neuromuscular junction (NMJ), the synapse between the motor neuron and the skeletal muscle. Recruitment of AGRIN by LRP4 to the MUSK signaling complex induces phosphorylation and activation of MUSK, the kinase of the complex. The activation of MUSK in myotubes regulates the formation of NMJs through the regulation of different processes including the specific expression of genes in subsynaptic nuclei, the reorganization of the actin cytoskeleton and the clustering of the acetylcholine receptors (AChR) in the postsynaptic membrane. May regulate AChR phosphorylation and clustering through activation of ABL1 and Src family kinases which in turn regulate MUSK. DVL1 and PAK1 that form a ternary complex with MUSK are also important for MUSK-dependent regulation of AChR clustering. May positively regulate Rho family GTPases through FNTA. Mediates the phosphorylation of FNTA which promotes prenylation, recruitment to membranes and activation of RAC1 a regulator of the actin cytoskeleton and of gene expression. Other effectors of the MUSK signaling include DNAJA3 which functions downstream of MUSK. May also play a role within the central nervous system by mediating cholinergic responses, synaptic plasticity and memory formation (By similarity).

Drugs by highest clinical status
Investigative: PMID17935989C25 (inhibitor); PMID21493067C1d (inhibitor)
